Organism: Homo sapiens
Source: miEAA, miRPathDB GO Biological process mature

microRNAs (1):
- hsa-miR-3191-5p

microRNA set: neuron projection fasciculation
